Organism: Homo sapiens
Source: DSigDB
Evidence: ChEMBL activity

Targets (2):
- EHMT2 (euchromatic histone lysine methyltransferase 2): Potency 8912.5 nM
- BAZ2B (bromodomain adjacent to zinc finger domain 2B): Potency 56234.1 nM

Compound: flumequine
